# Late-infantile/juvenile Krabbe disease ORPHA:206443

Organism: Homo sapiens
Source: Enrichr library Orphanet Augmented 2021
Set type: genes associated with a disease
Resource: http://www.orphadata.org/

Genes (101):
MS4A6A, MYO1F, FBXL5, ZNF671, GSAP, SLC8A1, CSF2RB, ZMAT1, ZNF141, IRAK3, ZNF154, ZNF506, ADA2, SOS2, TNFRSF1B, CD93, CTSS, CD300A, CD300LF, SLA, YPEL5, MTMR10, PIK3IP1, TLR2, CES4A,
TMEM176A, GIMAP8, CD74, SLC46A3, PLXDC2, GPR65, GALC, CREBRF, SLC40A1, QTMAN, HCK, RNLS, TRIM22, CHFR, RNASE6, CD163, TFEC, FCGR3A, TYROBP, MNDA, ARHGEF6, HACD4, GPR34, MS4A4A, XAF1,
TLR4, ZEB2, TM6SF1, GPRIN3, PECAM1, GIMAP4, LPAR6, ADPRH, MAP10, VSIG4, ZFP3, SYNE1, FGL2, CMKLR1, GBP4, F13A1, ZNF626, BAZ2B, XYLT1, LY75, P2RY13, LCP2, ST8SIA4, ASAH1, TSPYL5,
ULK2, TRANK1, FCGRT, PLBD1, MS4A7, WIPF1, CELF2, ARMCX4, MPEG1, ARHGAP25, ZNF844, NCOA1, LRRK2, RIPK3, PLXNC1, CFLAR, KCNE3, LMBRD1, PTPRC, ADAM28, AOAH, GPCPD1, GBGT1, CPQ, ITM2B,
SIGLEC9
